GO term: NEDD8 conjugating enzyme activity
Species: Sus scrofa
Database: Gene Ontology annotations
Description: Isoenergetic transfer of NEDD8 from one protein to another via the reaction X-NEDD8 + Y = Y-NEDD8 + X, where both the X-NEDD8 and Y-NEDD8 linkages are thioester bonds between the C-terminal amino acid of NEDD8 and a sulfhydryl side group of a cysteine residue.
Identifier: GO:0061654
Parent terms: is a NEDD8 transferase activity; is a ubiquitin-like protein conjugating enzyme activity
Aspect: molecular function
Evidence codes: IEA electronic annotation

Genes annotated directly (2):
- UBE2M (ubiquitin conjugating enzyme E2 M): enables, IEA
- UBE2F (ubiquitin conjugating enzyme E2 F (putative)): enables, IEA
